# hypoplastic left heart syndrome

Organism: Caenorhabditis elegans
Source: Alliance of Genome Resources disease annotations
Evidence codes: IEA electronic annotation

A congenital heart disease characterized by abnormal development of the left-sided structures of the heart.

Associated genes (9):
- asd-1 (RRM domain-containing protein): marker via orthology, IEA based on RBFOX2 (Hsa)
- ceh-28 (Homeobox protein ceh-28): implicated via orthology, IEA based on NKX2-5 (Hsa), Nkx2-5 (Mmu)
- chch-3 (MICOS complex subunit MIC19): implicated via orthology, IEA based on Chchd3 (Dme)
- fkh-7 (Fork-head domain-containing protein): marker via orthology, IEA based on FOXP1 (Hsa)
- fox-1 (Sex determination protein fox-1): marker via orthology, IEA based on RBFOX2 (Hsa)
- myo-1 (Myosin-1): implicated via orthology, IEA based on MYH7 (Hsa)
- myo-2 (Myosin-2): implicated via orthology, IEA based on MYH7 (Hsa)
- myo-5 (MYOsin heavy chain structural genes): implicated via orthology, IEA based on MYH7 (Hsa)
- unc-54 (Myosin-4): implicated via orthology, IEA based on MYH7 (Hsa)

Identifier: DOID:9955
Synonyms: HLHS; left heart hypoplasia syndrome
Parent terms: is a congenital heart disease; is a syndrome
